Gene list: Nephropathy familial with hyperuricemia
Species: Homo sapiens
Database: Enrichr library Rare Diseases GeneRIF Gene Lists
Set type: genes associated with a disease
Resource: https://www.ncbi.nlm.nih.gov/gene/about-generif

Genes (13):
HNF1B, MUC1, REN, CLDN16, SLC22A12, SLC12A1, HPRT1, UMOD, SLC2A9, KCNJ1, RELA, OIT3, NLRP3
